Organism: Candida albicans SC5314
Source: Gene Ontology annotations
Aspect: biological process
Evidence codes: IBA biological aspect of ancestor

Genes annotated directly (2):
- CSM3 (Csm3p): involved in, IBA
- YBL053 (Ybl053p): involved in, IBA

GO term: replication fork arrest
Any process that stops, prevents, or reduces the frequency, rate or extent of DNA replication by impeding the progress of the DNA replication fork. Replication fork arrest is one of the 'quality control' processes ensuring that DNA-dependent DNA replication occurs correctly. DNA replication fork arrest during DNA-dependent DNA replication is not known to occur outside of cases where a replication error needs to be prevented or corrected.
Identifier: GO:0043111
Synonyms: negative regulation of DNA replication at replication fork barrier; replication fork blocking; replication fork stalling
Parent terms: is a DNA-templated DNA replication maintenance of fidelity; is a negative regulation of DNA-templated DNA replication
